Disease: DEVELOPMENTAL DELAY, HYPOTONIA, MUSCULOSKELETAL DEFECTS, AND BEHAVIORAL ABNORMALITIES
Species: Rattus norvegicus
Database: Rat Genome Database disease ontology annotations
Description: This disease is an early-onset neurodevelopmental disorder and is characterized by developmental delay, hypotonia, musculoskeletal defects, and behavioral abnormalities.
Identifier: DOID:9004230
Synonyms: DEHMBA
Parent terms: is a disease of mental health; is a Muscle Hypotonia; is a Developmental Disabilities
Evidence codes: ISO sequence orthology

Genes annotated directly (1):
- Srcap (Snf2-related CREBBP activator protein): ISO from OMIM; ISO from ClinVar PMID:16199547
